# regulation of non-canonical Wnt signaling pathway

Organism: Homo sapiens
Source: miEAA, miRPathDB GO Biological process mature

microRNAs (2):
- hsa-miR-744-5p
- hsa-miR-29a-3p
